Organism: Mus musculus
Source: miEAA, miRWalk GO mature

microRNAs (7):
- mmu-miR-7b-5p
- mmu-let-7d-5p
- mmu-miR-30e-5p
- mmu-miR-124-3p
- mmu-miR-324-3p
- mmu-miR-297a-5p
- mmu-miR-17-5p

microRNA set: GO0002031 g protein coupled receptor internalization
